Organism: Homo sapiens
Source: Enrichr library Elsevier Pathway Collection
Set type: genes taking part in a curated pathway
Resource: http://www.transgene.ru/disease-pathways/

Genes (15):
CD14, CTSB, CTSC, CTSG, CTSK, CXCR1, ELANE, ELN, FN1, JMJD6, MMP1, MMP2, MMP8, MMP9, PRTN3

Set: Cathepsins Role in Periodontitis
